Organism: Homo sapiens
Source: Alliance of Genome Resources disease annotations
Evidence codes: IAGP association of genotype and phenotype; IEA electronic annotation; IEP expression pattern

Associated genes (9):
- TSC2 (TSC complex subunit 2): implicated, IAGP PMID:16114042 | implicated via orthology, IEA based on Tsc2 (Mmu), gig (Dme), tsc2 (Dre) | marker, IEP PMID:9007104
- RHEB (Ras homolog, mTORC1 binding): implicated via orthology, IEA based on Rheb (Dme)
- EIF4EBP1 (eukaryotic translation initiation factor 4E binding protein 1): implicated via orthology, IEA based on Eif4ebp1 (Rno)
- MMP9 (matrix metallopeptidase 9): marker, IEP PMID:22459050
- RHEBL1 (RHEB like 1): implicated via orthology, IEA based on Rheb (Dme)
- BMP4 (bone morphogenetic protein 4): marker, IEP PMID:22752548
- FLNA (filamin A): marker, IEP PMID:25277454
- MTOR (mechanistic target of rapamycin kinase): implicated via orthology, IEA based on Mtor (Rno)
- TSC1 (TSC complex subunit 1): implicated via orthology, IEA based on Tsc1 (Mmu) | implicated, IAGP PMID:16114042; IAGP PMID:25900779; IAGP PMID:9242607

Further genes annotated to more specific terms (1):
IFNG

Disease: tuberous sclerosis
A hamartoma syndrome that is characterized by the growth of numerous noncancerous tumors in many parts of the body.
Identifier: DOID:13515
Synonyms: adenoma sebaceum; Bourneville's Disease; Bourneville's Syndrome; Bourneville disease; Bourneville phacomatosis; Bourneville phakomatosis
Parent terms: is a autosomal dominant disease; is a hamartoma syndrome; is a Multiple Primary Neoplasms; is a Nervous System Heredodegenerative Disorders; is a Neurocutaneous Syndromes; is a Malformations of Cortical Development, Group I; is a Hereditary Neoplastic Syndromes
Child terms with annotated genes: tuberous sclerosis 1 (1); tuberous sclerosis 2 (2)
